Organism: Macaca mulatta
Source: Gene Ontology annotations
Aspect: biological process
Evidence codes: IEA electronic annotation

Genes annotated directly (3):
- PALM (paralemmin): involved in, IEA
- PRKCA (protein kinase C alpha): involved in, IEA
- PRKCB (protein kinase C beta): involved in, IEA

GO term: negative regulation of dopamine receptor signaling pathway
Any process that stops, prevents, or reduces the frequency, rate or extent of dopamine receptor protein signaling pathway activity. A dopamine receptor signaling pathway is the series of molecular signals generated as a consequence of a dopamine receptor binding to one of its physiological ligands.
Identifier: GO:0060160
Synonyms: negative regulation of dopamine receptor signalling pathway
Parent terms: is a negative regulation of G protein-coupled receptor signaling pathway; is a regulation of dopamine receptor signaling pathway
Regulates: negatively regulates G protein-coupled dopamine receptor signaling pathway
